# vacuole

Organism: Sus scrofa
Source: Gene Ontology annotations
Aspect: cellular component
Further genes annotated only to more specific terms: 527
Evidence codes: IBA biological aspect of ancestor; IEA electronic annotation

A closed structure, found only in eukaryotic cells, that is completely surrounded by unit membrane and contains liquid material. Cells contain one or several vacuoles, that may have different functions from each other. Vacuoles have a diverse array of functions. They can act as a storage organelle for nutrients or waste products, as a degradative compartment, as a cost-effective way of increasing cell size, and as a homeostatic regulator controlling both turgor pressure and pH of the cytosol.

Genes annotated directly (1):
- NAGLU (N-acetyl-alpha-glucosaminidase): is active in, IBA; IEA

Genes annotated directly: is active in, IBA (11):
CTSO, CTSF, CTSV, CTSW, CTSL, CTSH, CTSK, CTSZ, TINAG, CTSS, GGH

Genes annotated directly: located in, IEA (7):
A0A4X1SMP0, CD74, MFSD8, MST1R, RB1CC1, TBC1D12, VPS41

Identifier: GO:0005773
Parent terms: is a intracellular membrane-bounded organelle; part of cytoplasm
Child terms with annotated genes: storage vacuole (2); lytic vacuole (442); vacuolar membrane (292); vacuolar lumen (22); autophagosome (97); acrosomal matrix (3)
